# cellular response to antibiotic

Organism: Canis lupus familiaris
Source: Gene Ontology annotations
Aspect: biological process
Evidence codes: IEA electronic annotation

Any process that results in a change in state or activity of a cell (in terms of movement, secretion, enzyme production, gene expression, etc.) as a result of an antibiotic stimulus. An antibiotic is a chemical substance produced by a microorganism which has the capacity to inhibit the growth of or to kill other microorganisms.

Genes annotated directly (1):
- CRIP1 (cysteine rich protein 1): involved in, IEA

Identifier: GO:0071236
Parent terms: is a response to antibiotic; is a cellular response to chemical stimulus
